# decreased cellular glutathione level during nitrogen starvation

Organism: Schizosaccharomyces pombe
Source: PomBase single-locus phenotype annotations

A cell phenotype in which the amount of glutathione (GSH) measured in a cell that is subject to nitrogen starvation is lower than normal.

Genes whose perturbation gives this phenotype (1):
- pap1 (DNA-binding transcription factor, oxidative stress-responsive Pap1/Caf3): pap1delta (deletion, Substance quantification) PMID:18337696

Identifier: FYPO:0004141
Synonyms: decreased cellular glutathione level during nitrogen depletion; decreased cellular glutathione level during nitrogen deprivation; decreased cellular GSH level during nitrogen starvation; decreased cellular L-gamma-glutamyl-L-cysteinylglycine level during nitrogen starvation; decreased cellular reduced glutathione level during nitrogen starvation; reduced cellular glutathione level during nitrogen starvation
Parent terms: is a decreased level of substance in cell; is a altered level of substance in cell during nitrogen starvation
